# structural constituent of cytoskeleton

Organism: Gallus gallus
Source: Gene Ontology annotations
Aspect: molecular function
Evidence codes: IBA biological aspect of ancestor; IDA direct assay; IEA electronic annotation

The action of a molecule that contributes to the structural integrity of a cytoskeletal structure.

Genes annotated directly (5):
- EPB41 (erythrocyte membrane protein band 4.1): enables, IBA; IEA
- GFAP (glial fibrillary acidic protein): enables, IBA; IEA
- LMNB1 (lamin B1): enables, IDA PMID:2188731; IBA
- LMNB2 (lamin B2): enables, IDA PMID:2188731; IBA
- VIM (vimentin): enables, IBA; IEA

Genes annotated directly: enables, IBA (20):
TUBE1 ACTA1 ACTR10L A0A8V0Y055 ACTA2 NEFM LMNA ACTG2 ACTC1 LOC101749463 A0A8V1ADX9 ACTBL2 EPB41L2 A0A8V0YZ16 LOC107049128 LOC107050955 ACTR10 LMNAL PRPH DES

Genes annotated directly: enables, IEA (108):
- CBP2D1 (corneous beta protein family 2 subfamily D member 1)
- CBP6P1F (corneous beta protein family 6 subfamily P member 1F)
- CBP8V3C (corneous beta protein family 8 subfamily V member 3C)
- ADD1 (adducin 1)
- A0A3Q2U7S4
- P04459
- CBP2H1 (corneous beta protein family 2 subfamily H member 1)
- CBP8A1 (corneous beta protein family 8 subfamily A member 1)
- CBP8D2B (corneous beta protein family 8 subfamily D member 2B)
- CBP7E1 (corneous beta protein family 7 subfamily E member 1)
- CBP2P1C (corneous beta protein family 2 subfamily P member 1C)
- TLN2 (talin 2)
- CBP2L1 (corneous beta protein family 2 subfamily L member 1)
- LOC426913
- CBP1B2 (corneous beta protein family 1 subfamily B member 2)
- CBP1A1 (corneous beta protein family 1 subfamily A member 1)
- A0A8V1AFF4
- CBP2I1 (corneous beta protein family 2 subfamily I member 1)
- LOC431325
- CBP3B2 (corneous beta protein family 3 subfamily B member 2)
- P20308
- A0A8V1AHR0
- CBP4B1A (corneous beta protein family 4 subfamily B member 1A)
- CBP5C1 (corneous beta protein family 5 subfamily C member 1)
- CBP2G1 (corneous beta protein family 2 subfamily G member 1)
- CBP2N1 (corneous beta protein family 2 subfamily N member 1)
- CBP6P1A (corneous beta protein family 6 subfamily P member 1A)
- SPTBN1 (spectrin beta, non-erythrocytic 1)
- TUBB3 (tubulin, beta 3 class III)
- LOC100858797
- CBP8V1B (corneous beta protein family 8 subfamily V member 1B)
- SPTB (spectrin beta, erythrocytic)
- CBP2B1 (corneous beta protein family 2 subfamily B member 1)
- A0A8V1AA44
- CBP6D1 (corneous beta protein family 6 subfamily D member 1)
- LOC121107574
- CBP6L1 (corneous beta protein family 6 subfamily L member 1)
- CBP2J1 (corneous beta protein family 2 subfamily J member 1)
- LOC121112208
- CBP6O1C (corneous beta protein family 6 subfamily O member 1C)
- A0A8V0ZLA7
- A0A8V1A1G3
- CBP2K1 (corneous beta protein family 2 subfamily K member 1)
- CBP6B1 (corneous beta protein family 6 subfamily B member 1)
- LOC107054158 (uncharacterized LOC107054158)
- EDBETA (epidermal differentiation protein beta)
- CBP3A2 (corneous beta protein family 3 subfamily A member 2)
- NEFH (neurofilament heavy polypeptide)
- P04458
- A0A8V0ZNR3
- CBP3B1 (corneous beta protein family 3 subfamily B member 1)
- ANK3 (ankyrin 3)
- CBP1B1 (corneous beta protein family 1 subfamily B member 1)
- LOC112533192 (uncharacterized LOC112533192)
- CBP3B4B (corneous beta protein family 3 subfamily B member 4B)
- A0A8V1A9T1
- LOC121113478 (beta-keratin-related protein-like)
- P20307
- CROCC (ciliary rootlet coiled-coil, rootletin)
- TLN1 (talin 1)
- CBP1A2 (corneous beta protein family 1 subfamily A member 2)
- CBP1A4 (corneous beta protein family 1 subfamily A member 4)
- A0A8V1AEJ5
- A0A8V1A4P5
- CBP7K1 (corneous beta protein family 7 subfamily K member 1)
- LOC121107570
- P02450
- A0A8V1A0P2
- 121107576 (corneous beta protein family 3 subfamily B member 5A)
- LOC121107573
- CBP5B1 (corneous beta protein family 5 subfamily B member 1)
- ARPC1B (actin related protein 2/3 complex subunit 1B)
- MYL9 (myosin, light chain 9, regulatory)
- A0A8V1AGX7
- ADD3 (adducin 3 (gamma))
- SPTBN2 (spectrin beta, non-erythrocytic 2)
- CBP6R1D (corneous beta protein family 6 subfamily R member 1D)
- CBP8E1B (corneous beta protein family 8 subfamily E member 1B)
- CBP6A1 (corneous beta protein family 6 subfamily A member 1)
- LOC396480
- E1C3X5
- CBP2F1 (corneous beta protein family 2 subfamily F member 1)
- ARPC2 (actin related protein 2/3 complex subunit 2)
- CBP2A1 (corneous beta protein family 2 subfamily A member 1)
- CBP8A3B (corneous beta protein family 8 subfamily A member 3B)
- CBP3A1 (corneous beta protein family 3 subfamily A member 1)
- A0A8V0ZMG0
- CBP8B1 (corneous beta protein family 8 subfamily B member 1)
- LOC121107569
- CBP6F1 (corneous beta protein family 6 subfamily F member 1)
- A0A8V1A6C9
- NEFL (neurofilament, light polypeptide)
- CBP1A7 (corneous beta protein family 1 subfamily A member 7)
- A0A8V1ADY3
- CBP6E1 (corneous beta protein family 6 subfamily E member 1)
- CBP2Q1M (corneous beta protein family 2 subfamily Q member 1M)
- TUB5A (tubulin, alpha 5)
- A0A8V0ZZB9
- CBP2M1 (corneous beta protein family 2 subfamily M member 1)
- CBP6Q1I (corneous beta protein family 6 subfamily Q member 1I)
- A0A8V1AFB5
- CBP1A3 (corneous beta protein family 1 subfamily A member 3)
- LOC121106522
- A0A8V1AJ49
- LOC769139
- A0A8V1A9J3
- 121107573 (corneous beta protein family 3 subfamily A member 4)
- LOC124418108

Genes annotated directly: enables, IEA; IBA (25):
- TUBB2A (tubulin, beta 2A class IIa)
- LOC100857858 (tubulin alpha-1C chain-like)
- P09206
- TUBB (tubulin beta class I)
- TUBA3E (tubulin alpha-3 chain-like)
- A0A1L1RJP8
- TUBD1 (tubulin delta 1)
- P09644
- TUBB4B (tubulin beta 4B class IVb)
- P09645
- LOC100859737 (tubulin alpha-1A chain-like)
- P09643
- TUBAL3 (tubulin alpha like 3)
- TUBB2B (tubulin beta 2B class IIb)
- TUBA4AL (tubulin alpha 4A like)
- P09642
- A0A8V0XVF0
- TUBB6 (tubulin beta 6 class V)
- P09203
- TUBA8B (tubulin alpha 8B)
- SYNM (synemin)
- TUBA8A (tubulin alpha 8A)
- P09652
- TUBB1 (tubulin beta 1 class VI)
- TUBA1A (tubulin alpha 1a)

Further genes annotated to more specific terms (4):
ACTG1L ACTB ACTG1 A0A8V0ZNK1

Identifier: GO:0005200
Parent terms: is a structural molecule activity
Child terms with annotated genes: structural constituent of postsynaptic actin cytoskeleton (3); structural constituent of postsynaptic intermediate filament cytoskeleton (3)
